Curated Gene Ontology annotations of one organism
Evidence codes: EXP inferred from experiment; IDA direct assay

peptide binding (molecular function, GO:0042277)
- teg12 (Sulfotransferase domain-containing protein): enables, IDA PMID:20361791

small molecule binding (molecular function, GO:0036094)
- teg14 (Sulfotransferase domain-containing protein): enables, EXP PMID:21123867

sulfotransferase activity (molecular function, GO:0008146)
- teg12: enables, IDA PMID:20361791

Organism: uncultured soil bacterium
